Organism: Homo sapiens
Source: Gene Ontology annotations
Aspect: biological process
Evidence codes: IEA electronic annotation

Genes annotated directly (1):
- LEP (leptin): involved in, IEA

Further genes annotated to more specific terms (1):
- APOD (apolipoprotein D)

GO term: regulation of lipoprotein lipid oxidation
Any process that modulates the rate, frequency or extent of lipoprotein lipid oxidation. Lipoprotein lipid oxidation is the modification of a lipoprotein by oxidation of the lipid group.
Identifier: GO:0060587
Parent terms: is a regulation of lipid metabolic process; is a regulation of lipoprotein oxidation
Regulates: regulates lipoprotein lipid oxidation
Child terms with annotated genes: negative regulation of lipoprotein lipid oxidation (1)
